# MYCN (MYCN proto-oncogene, bHLH transcription factor)

Organism: Homo sapiens
Source: ChEA3 tissue library, retina
Content: genes co-expressed with the factor in samples of this tissue

Co-expressed genes (300):
DDX1, NBAS, FSCN1P1, HNRNPLP2, DPRXP2, ADH5P3, RP11-107P7.1, RAD51AP2, MARK2P15, GEN1, SMC6, OR13A1, RP11-613M10.8, DOCK8-AS1, LIN28B, DHFRP2, DUSP2, FMO10P, RP11-365D9.1, CBLIF, AC005741.2, U91328.2, RP11-567G24.1, RP11-735A19.2, C3orf80,
ATP5PBP4, ZNF727, FAAHP1, CCDC88C, RP11-293G6__B.8, CR392000.1, FRG1KP, CTD-2108O9.4, PPP4R4, CCNL2P1, RAPGEF5, TRAF3, RPL7L1P2, RP4-668E10.3, SSU72L6, RP11-436M15.1, CTD-2270N23.1, ETV3L, RP11-556G22.1, RP11-296O14.2, CNN2P10, PLPPR5, AC090945.1, PRAMEF26, NDUFAF4P4,
MTND5P40, FMO11P, PNPLA1, H1-6, ASCL5, NMD3P1, RP11-641C17.4, ZDHHC22, TRIM51G, RP11-261B23.1, RP11-119H12.4, RPL7P39, AC005229.5, RBBP4P1, GS1-111G14.1, RP1-62D2.4, RP11-32P22.1, PRAMEF9, RP1-99E18.2, TRIM49B, PRDX3P4, TRIM51CP, RP11-602M11.4, RP13-395E19.2, RP11-367O10.1,
LHX3, KCNK5, CTD-2007F2.1, EIF1P1, CDK8, TRIM49D1, RPL4P2, RP11-432M8.8, RP1-66H9.1, RP11-313C15.2, CTD-2266L18.1, NUDT19P5, CAMKV, CTD-2285G11.1, RP11-746P2.6, CTD-2526L21.3, EGR4, RP11-390G14.1, KRT18P7, DUX4L50, RP13-395E19.4, FMO8P, PUS7, PRAMEF12, PPAT,
CYP27B1, RP11-10A2.1, RP11-262H14.5, MROH9, MTCO3P15, VRK1, PTGFR, ZNG1A, RP11-423F24.3, TPMTP2, RP11-310A13.2, RP13-225O21.5, AC243790.1, NIPA2P1, RP11-746P2.3, SSU72L1, OLAH, AC005178.1, CCDC141, GALNT14, AC006499.4, RP11-449H3.2, ACTL8, RP11-18B3.2, LRATD1,
HAUS1P3, RPL30P7, KLRG2, ARL2BPP4, SNX18P7, EDDM3CP, RP11-241F15.10, DOCK8, FOXD4, ENPP7P4, RP11-641C17.3, AC079355.1, RAP1BP2, ZDHHC23, TRIM60P17, BRD7P4, RP11-819M15.1, TEX15, AC090625.1, RP11-429P7.1, AC055733.1, SHISAL2B, MTCO1P15, OSTCP8, KNOP1P4,
RP11-261B23.2, RP11-393M18.5, UROC1, EIF2S3B, CSNK2A3, SLC66A2P1, GPRIN3, GAMTP2, GABRA5, PPIHP1, RP11-49G2.4, AMN, RP4-735N21.1, RP11-479I16.2, FAM43B, MTND1P36, VWCE, RP11-432I13.6, ARAFP3, CTD-2651C21.3, FAM163A, RP11-50D9.4, SETP10, MTATP6P15, AC068135.1,
RSL24D1P3, LYPD2, RP11-406H23.5, H4C10P, C9orf43, RP11-165N19.2, RP11-5A11.2, HTR6, GEMIN5, HMGB1P46, RIOX2, CTD-2560C21.1, CRISP2, RAB39A, RP11-340I6.4, UGT1A11P, AL162151.3, KCNF1, RP11-345I18.4, RP4-668E10.2, MTATP6P30, PLEKHG7, RIPPLY2, RP11-810D13.1, BEND4,
LRRC30, RPSAP23, ARHGAP9, RP11-708L7.9, ROBO2P1, SLC39A10, CHCHD4P5, RP11-1H8.1, DNAAF2, RP11-119H12.5, VWC2L, AC124312.1, RP11-430C7.2, CACNA1S, HLX, IL2, RP11-173E2.1, LRRC26, RPL7L1P12, RP11-71H17.1, FMN2, RP11-578F21.1, RCC2P6, RP11-956A19.1, MCC,
ARC, UBTFL7, DDN, NIT2, RP11-844P9.4, RP11-445P19.2, MTHFD2P3, HM190170.1, ITGA2B, CALHM6, AP000859.4, VENTXP3, CYCSP8, SYK, RPL5P8, RP11-499P1.1, CTB-56J15.1, SMCO3, RP11-478C6.2, AC004556.1, RP11-458I4.2, CACNA1B, COQ10BP2, RP11-214O14.1, NCR3LG1,
RP11-39E3.5, PSMA3P1, RP11-351E7.2, GARNL3, ABCF2P2, AC106901.1, FDPSP1, LDHAL6FP, QSOX2, LA16C-3G11.7, NR5A1, PGAM1P10, RP11-270L13.1, ZC3H11B, POLR3D, DICER1, SUMO2P14, AC055876.1, TCF24, KARS1P2, CHGA, RP11-1H8.4, DLAT, TRMT11, AL022397.1,
PCDHA2, RP11-493G17.4, POTEF, TRIM49, SERPINA15P, RP11-378J18.6, RP11-138C24.2, FAM163B, KARS1P1, JAG2, H2BC6, RPL3P4, PALMD, AURKAP1, AC092569.2, PCDHA8, RP11-39E3.4, H2BC27P, EXTL1, RP11-33E24.3, EIF4A1P11, SPON2, POGLUT2P1, RP11-641C17.1, DPP10
